MATK (megakaryocyte-associated tyrosine kinase)
Homo sapiens, KEA3, PhosD.All library

Content: substrates predicted by PhosD

Predicted substrates (87):
- SYK (spleen associated tyrosine kinase)
- NPHS1 (NPHS1 adhesion molecule, nephrin)
- PAK2 (p21 (RAC1) activated kinase 2)
- CSF2RA (colony stimulating factor 2 receptor subunit alpha)
- EPOR (erythropoietin receptor)
- PIK3R3 (phosphoinositide-3-kinase regulatory subunit 3)
- RPS6KB2 (ribosomal protein S6 kinase B2)
- PTPN11 (protein tyrosine phosphatase non-receptor type 11)
- GRB2 (growth factor receptor bound protein 2)
- BLNK (B cell linker)
- PLCG1 (phospholipase C gamma 1)
- CBLC (Cbl proto-oncogene C)
- CDK2 (cyclin dependent kinase 2)
- TRIP10 (thyroid hormone receptor interactor 10)
- FGR (FGR proto-oncogene, Src family tyrosine kinase)
- SH2D4A (SH2 domain containing 4A)
- TNK2 (tyrosine kinase non receptor 2)
- PTPN6 (protein tyrosine phosphatase non-receptor type 6)
- LYN (LYN proto-oncogene, Src family tyrosine kinase)
- EGFR (epidermal growth factor receptor)
- PRKCQ (protein kinase C theta)
- CD47 (CD47 molecule)
- KIT (KIT proto-oncogene, receptor tyrosine kinase)
- DLG4 (discs large MAGUK scaffold protein 4)
- ABI1 (abl interactor 1)
- FSD1L (fibronectin type III and SPRY domain containing 1 like)
- IL1RAP (interleukin 1 receptor accessory protein)
- SH2D1A (SH2 domain containing 1A)
- SHC1 (SHC adaptor protein 1)
- FCGR2A (Fc gamma receptor IIa)
- NEDD9 (neural precursor cell expressed, developmentally down-regulated 9)
- TEC (tec protein tyrosine kinase)
- STAT3 (signal transducer and activator of transcription 3)
- HLCS (holocarboxylase synthetase)
- ERBB2 (erb-b2 receptor tyrosine kinase 2)
- SH3KBP1 (SH3 domain containing kinase binding protein 1)
- CD79B (CD79b molecule)
- PIK3CG (phosphatidylinositol-4,5-bisphosphate 3-kinase catalytic subunit gamma)
- CBL (Cbl proto-oncogene)
- TYK2 (tyrosine kinase 2)
- SKAP1 (src kinase associated phosphoprotein 1)
- CDK4 (cyclin dependent kinase 4)
- FCGR2B (Fc gamma receptor IIb)
- BTK (Bruton tyrosine kinase)
- RPS6KB1 (ribosomal protein S6 kinase B1)
- PTK2 (protein tyrosine kinase 2)
- CSK (C-terminal Src kinase)
- SRC (SRC proto-oncogene, non-receptor tyrosine kinase)
- MAPK3 (mitogen-activated protein kinase 3)
- SH2B2 (SH2B adaptor protein 2)
- RASA1 (RAS p21 protein activator 1)
- NTRK1 (neurotrophic receptor tyrosine kinase 1)
- JAK2 (Janus kinase 2)
- SKAP2 (src kinase associated phosphoprotein 2)
- CD79A (CD79a molecule)
- PECAM1 (platelet and endothelial cell adhesion molecule 1)
- SH2D3C (SH2 domain containing 3C)
- IL2RB (interleukin 2 receptor subunit beta)
- LCP2 (lymphocyte cytosolic protein 2)
- PRKCD (protein kinase C delta)
- IL7R (interleukin 7 receptor)
- HCLS1 (hematopoietic cell-specific Lyn substrate 1)
- CD22 (CD22 molecule)
- MET (MET proto-oncogene, receptor tyrosine kinase)
- BCAR1 (BCAR1 scaffold protein, Cas family member)
- CRKL (CRK like proto-oncogene, adaptor protein)
- PRKCB (protein kinase C beta)
- LRRK1 (leucine rich repeat kinase 1)
- MAP3K3 (mitogen-activated protein kinase kinase kinase 3)
- SLAMF1 (signaling lymphocytic activation molecule family member 1)
- MAP4K1 (mitogen-activated protein kinase kinase kinase kinase 1)
- CDK1 (cyclin dependent kinase 1)
- LRRK2 (leucine rich repeat kinase 2)
- PTK2B (protein tyrosine kinase 2 beta)
- CD19 (CD19 molecule)
- INPP5D (inositol polyphosphate-5-phosphatase D)
- PRKDC (protein kinase, DNA-activated, catalytic subunit)
- DAPP1 (dual adaptor of phosphotyrosine and 3-phosphoinositides 1)
- TRIM2 (tripartite motif containing 2)
- CSF2RB (colony stimulating factor 2 receptor subunit beta)
- PAK1 (p21 (RAC1) activated kinase 1)
- PRAM1 (PML-RARA regulated adaptor molecule 1)
- FCAR (Fc alpha receptor)
- PLCG2 (phospholipase C gamma 2)
- FGFR2 (fibroblast growth factor receptor 2)
- MATK (megakaryocyte-associated tyrosine kinase)
- CSF1R (colony stimulating factor 1 receptor)
